Organism: Homo sapiens
Source: Harmonizome dataset HMDB Metabolites of Enzymes
Set type: metabolite
Association: protein-metabolite associations by manual literature curation
Measurement: association by literature curation

Genes (34):
APOA1, APOA4, APOA5, APOB, APOC3, APOE, CD36, CEL, CES1, CETP, CPT1A, CPT1B, CPT2, DGAT1, DGAT2, LIPA, LIPC, LIPE, LIPF, LIPG, LPL, MGLL, MOGAT1, MOGAT2, MOGAT3,
MTTP, P4HB, PLB1, PNLIP, PNLIPRP1, PNLIPRP2, PNPLA3, PNPLA4, SLC27A1

Set: TG(18:3(6Z,9Z,12Z)/24:1(15Z)/22:6(4Z,7Z,10Z,13Z,16Z,19Z))
Link: http://www.hmdb.ca/metabolites/HMDB53053
